microRNA set: glucocorticoid catabolic process (GO:0006713)
Species: Mus musculus
Database: miEAA, GO Annotations indirect mature

microRNAs (1):
mmu-miR-26a-5p
